Disease: Hallucinations
Species: Homo sapiens
Database: DisGeNET, all sources
UMLS: C0018524
Class: Mental or Behavioral Dysfunction

Score 0.3 or more (1):
- HOMER1 (homer scaffold protein 1)

Score 0.1 to 0.3 (127):
- COMT (catechol-O-methyltransferase)
- HTR2A (5-hydroxytryptamine receptor 2A)
- C9orf72 (C9orf72-SMCR8 complex subunit)
- HARS1 (histidyl-tRNA synthetase 1)
- HLA-DQB1 (major histocompatibility complex, class II, DQ beta 1)
- NDP (norrin cystine knot growth factor NDP)
- PSEN1 (presenilin 1)
- SNCA (synuclein alpha)
- DAOA (D-amino acid oxidase activator)
- AKT1 (AKT serine/threonine kinase 1)
- APOE (apolipoprotein E)
- APP (amyloid beta precursor protein)
- ARSA (arylsulfatase A)
- BCKDHA (branched chain keto acid dehydrogenase E1 subunit alpha)
- BCKDHB (branched chain keto acid dehydrogenase E1 subunit beta)
- BCS1L (BCS1 ubiquinol-cytochrome c reductase complex chaperone)
- BMPR1A (bone morphogenetic protein receptor type 1A)
- CHI3L1 (chitinase 3 like 1)
- CPOX (coproporphyrinogen oxidase)
- CTSH (cathepsin H)
- CYP27A1 (cytochrome P450 family 27 subfamily A member 1)
- DBT (dihydrolipoamide branched chain transacylase E2)
- DRD3 (dopamine receptor D3)
- ECM1 (extracellular matrix protein 1)
- BPTF (bromodomain PHD finger transcription factor)
- FUS (FUS DNA/RNA binding protein)
- GRN (granulin precursor)
- MSH6 (mutS homolog 6)
- HCRT (hypocretin neuropeptide precursor)
- HLA-DRB1 (major histocompatibility complex, class II, DR beta 1)
- HMBS (hydroxymethylbilane synthase)
- KCNQ2 (potassium voltage-gated channel subfamily Q member 2)
- KCNQ3 (potassium voltage-gated channel subfamily Q member 3)
- KRAS (KRas proto-oncogene, GTPase)
- EPCAM (epithelial cell adhesion molecule)
- MLH1 (mutL homolog 1)
- MOG (myelin oligodendrocyte glycoprotein)
- MSH2 (mutS homolog 2)
- MT-CO1 (mitochondrially encoded cytochrome c oxidase I)
- MT-CO2 (mitochondrially encoded cytochrome c oxidase II)
- MT-CO3 (mitochondrially encoded cytochrome c oxidase III)
- MTHFR (methylenetetrahydrofolate reductase)
- MT-ND1 (mitochondrially encoded NADH dehydrogenase 1)
- MT-ND4 (mitochondrially encoded NADH dehydrogenase 4)
- MT-ND5 (mitochondrially encoded NADH dehydrogenase 5)
- MT-ND6 (mitochondrially encoded NADH dehydrogenase 6)
- MT-TF (mitochondrially encoded tRNA phenylalanine)
- MT-TH (mitochondrially encoded tRNA histidine)
- MT-TL1 (mitochondrially encoded tRNA leucine 1 (UUA/G))
- MT-TQ (mitochondrially encoded tRNA glutamine)
- MT-TS1 (mitochondrially encoded tRNA serine 1 (UCN))
- MT-TS2 (mitochondrially encoded tRNA serine 2 (AGU/C))
- MT-TW (mitochondrially encoded tRNA tryptophan)
- MYO7A (myosin VIIA)
- OPA1 (OPA1 mitochondrial dynamin like GTPase)
- P2RY11 (purinergic receptor P2Y11)
- PRKN (parkin RBR E3 ubiquitin protein ligase)
- PIK3CA (phosphatidylinositol-4,5-bisphosphate 3-kinase catalytic subunit alpha)
- PMS1 (PMS1 homolog 1, mismatch repair system component)
- PMS2 (PMS1 homolog 2, mismatch repair system component)
- PODXL (podocalyxin like)
- PPT1 (palmitoyl-protein thioesterase 1)
- PRNP (prion protein (Kanno blood group))
- PSAP (prosaposin)
- PSEN2 (presenilin 2)
- PSMD12 (proteasome 26S subunit, non-ATPase 12)
- RPS20 (ribosomal protein S20)
- SCN2A (sodium voltage-gated channel alpha subunit 2)
- SCN8A (sodium voltage-gated channel alpha subunit 8)
- SORL1 (sortilin related receptor 1)
- SYN2 (synapsin II)
- TBP (TATA-box binding protein)
- TGFBR2 (transforming growth factor beta receptor 2)
- TNFSF4 (TNF superfamily member 4)
- UCHL1 (ubiquitin C-terminal hydrolase L1)
- USH2A (usherin)
- CLRN1 (clarin 1)
- VCP (valosin containing protein)
- WFS1 (wolframin ER transmembrane glycoprotein)
- ALDH5A1 (aldehyde dehydrogenase 5 family member A1)
- SQSTM1 (sequestosome 1)
- DNAJC6 (DnaJ heat shock protein family (Hsp40) member C6)
- MED12 (mediator complex subunit 12)
- DNM1L (dynamin 1L)
- USH1C (USH1 protein network component harmonin)
- SLC25A13 (solute carrier family 25 member 13)
- ABCA7 (ATP binding cassette subfamily A member 7)
- TOMM40 (translocase of outer mitochondrial membrane 40)
- CIB2 (calcium and integrin binding family member 2)
- PARK7 (Parkinsonism associated deglycase)
- ZNF365 (zinc finger protein 365)
- ARSG (arylsulfatase G)
- FAN1 (FANCD2 and FANCI associated nuclease 1)
- SPART (spartin)
- ATP13A2 (ATPase cation transporting 13A2)
- TARDBP (TAR DNA binding protein)
- APOL2 (apolipoprotein L2)
- WHRN (whirlin)
- MLH3 (mutL homolog 3)
- DISC2 (disrupted in schizophrenia 2)
- HTRA2 (HtrA serine peptidase 2)
- TBK1 (TANK binding kinase 1)
- ZDHHC9 (zDHHC palmitoyltransferase 9)
- TREM2 (triggering receptor expressed on myeloid cells 2)
- VPS13C (vacuolar protein sorting 13 homolog C)
- TTC19 (tetratricopeptide repeat domain 19)
- PRDM8 (PR/SET domain 8)
- JPH3 (junctophilin 3)
- CDH23 (cadherin related 23)
- SEMA4A (semaphorin 4A)
- PINK1 (PTEN induced kinase 1)
- RTN4R (reticulon 4 receptor)
- UPF3B (UPF3B regulator of nonsense mediated mRNA decay)
- PCDH15 (protocadherin related 15)
- SLC52A2 (solute carrier family 52 member 2)
- PDZD7 (PDZ domain containing 7)
- DCAF17 (DDB1 and CUL4 associated factor 17)
- APOL4 (apolipoprotein L4)
- ADGRV1 (adhesion G protein-coupled receptor V1)
- CEP78 (centrosomal protein 78)
- PRRT2 (proline rich transmembrane protein 2)
- SLC52A3 (solute carrier family 52 member 3)
- LRRK2 (leucine rich repeat kinase 2)
- USH1G (USH1 protein network component sans)
- SLC6A19 (solute carrier family 6 member 19)
- CHCHD10 (coiled-coil-helix-coiled-coil-helix domain containing 10)
- CISD2 (CDGSH iron sulfur domain 2)

Score below 0.1, mostly text-mined (50):
CCK CCKAR DRD2 IGFALS MAPT SOD1 ALDH3B1 CDR1 LYST CHRM3 CYP19A1 DNASE1L3 DRD1 ELK3 ERBB4 FLNB FMR1 GABRB3 GNAO1 GRIA1 GSTA1 HAL HLA-DQB2 HTR6 IL1B
MAOB NOTCH3 OPRK1 PAH ABCB1 PVALB RPS6KA3 CCL11 SLC6A3 SLC6A4 VEGFA VWF WAS USO1 TNFSF14 NXF1 TBC1D9 ARHGEF9 SYNM SEC14L2 CRLS1 DTNBP1 EBPL FOXP2 ECT
